# abnormal dorsal subiculum morphology

Organism: Mus musculus
Source: Mouse Genome Informatics, Mammalian Phenotype annotations of single-gene genotypes

the dorsal division of the subiculum; thought to play a role in the processing of spatial, mnemonic and movement information

Genes whose perturbation gives this phenotype (1):
- Eml1 (echinoderm microtubule associated protein like 1): Eml1<tm1.2Ics>/Eml1<tm1.2Ics> PMID:31173351

Identifier: MP:0020762
Parent terms: is a abnormal subiculum morphology
